# HSFY2 (heat shock transcription factor Y-linked 2)

Organism: Homo sapiens
Source: ChEA3 tissue library, brain
Content: genes co-expressed with the factor in samples of this tissue

Co-expressed genes (300):
RP11-588H23.5, ZBTB45P1, AC027682.1, OR3A3, CTD-2547E10.6, RP11-506K19.1, FAM25A, RP11-351O2.2, RP11-20P5.2, LGALS9DP, RP11-215A19.2, UGT2A3, RP11-192I24.1, NLRP3P1, RP11-403I13.4, RP5-944M2.4, OOSP1, AF011889.5, RPSAP35, C3orf85, KRTAP5-2, RP11-403I13.9, SAA2-SAA4, RP11-382B18.5, UGT2B17,
OR5BK1P, DUXAP8, IGHG4, C11orf97, RP11-100G15.10, AC055876.1, RP11-885B4.2, RP11-788A1.1, RP1-73A14.1, OR6E1P, IFITM4P, RP4-809F18.1, TP53TG3D, XXBAC-BPG181B23.6, AC007389.1, SCAMP1, TSSK1B, RP11-672F9.1, RNASE2, MBL3P, GRIFIN, OR5BT1P, RP11-368M16.7, PIK3R6, RP11-146E13.5,
ABCB1, SNAPC5P1, IGHG2, TRPC5OS, LA16C-60H5.7, CD48, TRBV29OR9-2, RP11-392E22.5, RP11-369J21.13, RP3-465N24.5, GJB4, TRBV29-1, ST3GAL1P1, CCDC179, CTD-2285G11.1, RP11-69H7.2, TP53TG3, CTB-10G5.1, OR8G2P, SYT14P1, CEACAM20, AC213203.1, DEFB109B, AC018755.18, ZNF705A,
AC005041.11, RP11-249L12.1, RP11-496I2.5, RP11-486O13.5, ASCL5, PRYP3, GPR79P, ALPI, ENPP7P3, CLDN34, CCND2P1, GLUD1P6, AC138028.1, VENTXP7, ACSM4, OR2C3, RP11-32B5.2, RNASE3, RP1-172N19.1, CD177P1, KHDRBS2, SPINK7, MMP12, AL590763.16, IGKJ2,
AL008723.1, IGLC1, DEFB109A, BMS1P7, PVALEF, CRNN, RP11-402P6.9, OR5AH1P, DMBT1, RP11-495P10.10, RP11-175I6.1, RP11-131M6.1, RP11-206L10.8, RP11-1223D19.2, SEC16B, GS1-600G8.4, ADAM6, ACSM5P1, RFPL1, GS1-259H13.13, AC068279.3, RP11-100G15.12, RP11-303G3.6, KRT13, MAL2,
KRT6C, REG3A, RP11-605P22.1, GUCY2C, LILRA3, AC023908.1, RP11-343C2.9, AC093724.2, RP11-513O17.1, RP11-402G3.5, RP11-402G3.3, KRT4, AL589743.1, TMEM139, PRSS51, RPL23AP1, LYPD8, GOLGA8M, OR1D3P, PDZK1P1, SNX18P26, RP11-402P6.13, GPR61, AP005242.1, RP11-84A14.6,
R3HDM2P1, ANKRD62P1, RP11-106M3.2, FAM91A3P, SYT16, RP11-301M17.1, CSPG4P11, SLC25A24P1, PRSS2, MRPL42P4, RP11-403F21.4, CDX1, UOX, RP11-508N22.9, DEFB109D, RP11-955H22.2, ANTXRLP1, RP11-403P17.5, ZP3RP, HCG4B, PPP1R2, GXYLT1P4, SLC6A21P, FER1L6, INHCAP,
FMO2, NBEAP3, RP11-690I21.3, DPYS, RP11-141C7.5, DEFB131A, TRGV1, ADAM20P1, FAM238A, VPS11, KCNK4, AC004381.8, RNF186, LY6D, PFN1P3, NEFL, AC010642.2, PFN1P4, RP11-23J9.6, PTCHD3P1, CDR1, SFTA2, FERD3L, RP11-481L19.3, RP11-218C23.1,
BMS1P22, UHRF2P1, RP11-73B2.6, ZNF816, F11, AHCYP8, CADM3, RP11-123K3.4, SERGEF, TRIM26BP, RP11-15B24.3, AL365273.1, BMS1P21, RP11-903H12.5, CLSTN2, INHBC, DUXAP9, XXBAC-BPG32J3.20, C14orf180, NPY2R, NEURL4, FAM90A1, AC010547.9, CH17-478G19.2, AC131097.4,
HAPSTR1, ENPP7P1, OR8T1P, KIAA0040, GRM5, PARP4P3, RP11-701H24.9, CCPG1, BMS1P3, AC098826.5, RP11-474N8.9, RP11-58C22.1, IFNWP19, RP11-50E11.2, MGAM2, RP11-23J9.7, ENPP7P4, SASH3, GHRHR, KRT18P34, CAPN3, AC130709.1, BP-2171C21.2, OGFRL1, PINK1,
YTHDF3, CSAG1, RP11-248C1.3, CYP4A26P, TNF, FAM90A24, RP11-763B22.3, ANKRD18CP, CTB-161M19.2, RP11-266K4.1, CR848007.2, PDPK2P, ZFP92, FCGR1A, SCN8A, SCN1A, GPR179, AC097374.2, CYP2G1P, MOXD2P, CA7, CALML3, CCDC180, TNNI3K, AC073135.8,
CICP6, KCNC2, CSPG4P5, R3HDM2, TMEM238L, HSFY1, CLCA4, FRRS1L, ZBTB45P2, FGF7P2, C4orf50, KCTD16, CATSPERZ, RPS21P4, OSTN, LILRA1, SCAI, AC073464.7, TPTEP1, ACSM5, PPP1R9B, IL6, AC000095.12, GJA6P, GJA5
